Organism: Homo sapiens
Source: Alliance of Genome Resources disease annotations
Evidence codes: IAGP association of genotype and phenotype; IEA electronic annotation

Associated genes (1):
- VPS35 (VPS35 retromer complex component): implicated via orthology, IEA based on Vps35 (Mmu) | implicated, IAGP

Disease: Parkinson's disease 17
A late-onset Parkinson disease that has material basis in heterozygous mutation in the VPS35 gene on chromosome 16q13.
Identifier: DOID:0060897
Synonyms: autosomal dominant Parkinson disease 17; PARK17; Parkinson disease 17; VPS35-RELATED CONDITION
Parent terms: is a autosomal dominant disease; is a late onset Parkinson's disease
